MOV10 (Homo sapiens): relations recorded in MSigDB transcription factor motif sets

MOV10 has its expression controlled by AHR; GTF3A; HNF1A; HNF4A; IRF1; IRF7; IRF8; ITGAL; LEF1; MAZ; NF1; PAX4; PPARA; RXRB; SPZ1; STAT1; STAT2; TLX2; ZEB1.